# regulation of type 2 immune response

Organism: Homo sapiens
Source: Harmonizome dataset GO Biological Process Annotations
Set type: biological process
Association: gene-biological process associations from curated gene annotations
Measurement: association by literature curation

Any process that modulates the frequency, rate, or extent of a type 2 immune response. (Gene Ontology, GO_0002828)

Genes (23):
BCL6, CCR2, CD74, CD86, ECM1, HLX, IDO1, IFNA2, IFNB1, IFNL1, IL27RA, IL33, IL4R, IL6, NDFIP1, NOD2, PRKCZ, RARA, RSAD2, SOCS5, STAT6, TNFSF4, XCL1

Link: http://amigo.geneontology.org/amigo/term/GO:0002828
